Organism: Homo sapiens
Source: ChEA3 tissue library, lung
Content: genes co-expressed with the factor in samples of this tissue

Co-expressed genes (300):
AC009336.19, HOXD3, ILF3, B4GALNT1, KIF26A, INTS1, EIF3B, PARP1, ADAM11, CDH2, C1QL4, AMH, PLEKHG4, KDM2A, ELK2BP, GRB10, GPRIN1, COCH, DUSP9, SLC10A4, SSRP1, FAM219A, SH3GL2, HOXD9, TRIM28,
KHSRP, HOXC8, TNPO2, FOXG1, TCF3, LRFN4, MANEAL, C1QL1, ATP13A1, PELP1, NOLC1, UBQLN4, UBTF, DDX43P3, DHX9, EIF3C, EEF2, HOXA10, CLUH, CARMIL3, AP3D1, HOXA10-HOXA9, RRP1B, HNRNPA1, TUBA3C,
UCN2, HOXC9, PRPS2, TMEM179, SEPHS1, ANP32A, HNRNPA3, HIRA, CBX2, SENP3, LHX2, MYC, RPLP0, ZFP91, DHX38, CBLN1, SYNCRIP, RP11-408E5.4, GBX1, TIMELESS, PRR22, SGTA, JADE3, YES1, TMEM201,
CELSR3, BARX1, CENPB, RCC2, RP11-49I11.2, RAP1GAP2, RP11-483E23.4, YJEFN3, LONP1, PDCD11, MYLK2, CHAF1A, POLRMT, MLLT1, QRFPR, LY6H, GRIK3, GPR143, RP11-402P6.12, CTD-2195M15.1, PHF21B, TNFRSF8, FUS, NALF2, CARTPT,
GNA12, GFPT2, NONO, ADGRB2, MARS1, KHDRBS1, RP11-49I11.3, CAD, DNMT1, SMC1A, GSTM3P1, DNAAF5, XPO5, HTR7, HNRNPL, PES1, PSMD2, RPRD1A, AC000095.9, MYCL, PODXL2, SRSF1, BHLHE22, PTBP1, AC138969.4,
IPO9, NUF2, AHCY, TSR1, OXCT2, ADGRL1, IPO7, MSTO2P, RUMY3, ENTR1, GEMIN4, CDH22, UNC13A, TRMT1, URB2, CAMK2N2, GCN1, HNRNPM, U2AF2, KAT2A, CPSF7, UNC5A, SMC4, CBX1, DTX1,
ANKH, DTX3, LARP1, HOXA11, TRIM9, IARS2, MTOR, IGFN1, BUB1B, PC, LMNB2, NEURL4, RPL4, GNB1, UHRF1, JAG2, FOXM1, EIF4H, PRPF8, NOTUM, SUN1, SMPD4, CILP2, TUBB, UBA1,
DLX1, STMN3, ERH, USP32P3, CELSR2, AKAP1, AC005943.2, SCML2, ATAD3A, NOL6, THOP1, TAF5L, MCM4, ENTPD7, ZNF664, TGFBRAP1, SMARCD1, CDH24, TLCD3A, TWNK, MSTO1, FHOD3, TMEM63C, POM121, PITPNM1,
OSTN, GRM8, UBE2SP2, TOMM20, GATAD2A, SCAMP5, ESPL1, BRSK1, DPH2, KIF18B, AGPS, SEZ6L, CCT3, EVX1, BMP8B, MCM7, CCNJ, RPS4X, MAZ, SLC39A6, CDK5R2, CENPF, EIF4E1B, YWHAG, TDRD9,
KCTD3, CENPV, XPO1, TUBB2B, RAVER1, PPM1G, STEAP3, CAPN15, TYMS, MTA1, KIF5A, FAN1, ARMC6, KRI1, TBX1, LSM14B, XRCC3, APLP1, FAM168B, SPTBN2, DPY19L2P5, PLK1, TARDBP, PHKA1, RNF182,
NUP160, ADNP2, CT45A8, RBBP7, EIF4G1, CABP7, CCAR2, DOT1L, GALNT1, RP13-16H11.9, MT-CO1, WDR6, FOXO6, KBTBD11, TXNRD3, DHX33, CKAP5, YBX1, NPTXR, RP11-365F18.6, TSFM, WIZ, CAMSAP1, CNOT3, LRRC59,
HNRNPA0, DLL3, CT45A9, POLE, LHX1, GRIN3A, SUPT16H, PRC1, HCN3, ARHGAP11A, E2F7, RP11-411B10.8, GIGYF1, FH, DARS2, SPCS2P3, PNN, CARM1, CDC25A, UPF1, TFAM, NKAIN1, PATZ1, HOXD13, KLHL23

Transcription factor: HOXD4 (homeobox D4)
